Cell type: Endothelial cells, Brain
Species: Homo sapiens
Database: singleCellBase
Subtypes: Vascular endothelial cells; Brain endothelial cells; Lung endothelial cells
Papers: Organoid single-cell genomic atlas uncoversHuman-specific features of brain development | Single-cell transcriptomic analysis of Alzheimer's disease | Neuronal vulnerability and multilineage diversity in multiple sclerosis | A single-nuclei RNA sequencing study of Mendelian and sporadic AD in the Human brain | The phenotypes of proliferating glioblastoma cells reside on a single axis of variation
Tissue: Brain

Markers, PMID 31619793 (1):
- CLDN5 (claudin 5)

Markers, PMID 31042697 (2):
CLDN5, FLT1

Markers, PMID 31042697 (2):
CLDN5, FLT1

Markers, PMID 31316211 (1):
CLDN5

Markers, PMID 31399126 (5):
- NET1 (neuroepithelial cell transforming 1)
- FN1 (fibronectin 1)
- TM4SF1 (transmembrane 4 L six family member 1)
- CAVIN2 (caveolae associated protein 2)
- ABCG2 (ATP binding cassette subfamily G member 2 (JR blood group))

Markers, PMID 31554641 (2):
APOLD1, CLDN5

Markers, PMID 32070434 (22):
- B2M (beta-2-microglobulin)
- BSG (basigin (Ok blood group))
- BST2 (bone marrow stromal cell antigen 2)
- CLDN5 (claudin 5)
- DEPP1 (DEPP autophagy regulator 1)
- DUSP1 (dual specificity phosphatase 1)
- EGFL7 (EGF like domain multiple 7)
- EMP2 (epithelial membrane protein 2)
- H3-3B (H3.3 histone B)
- HLA-B (major histocompatibility complex, class I, B)
- HSPA1A (heat shock protein family A (Hsp70) member 1A)
- ID1 (inhibitor of DNA binding 1)
- ID3 (inhibitor of DNA binding 3)
- IFI27 (interferon alpha inducible protein 27)
- IFITM2 (interferon induced transmembrane protein 2)
- IFITM3 (interferon induced transmembrane protein 3)
- IGFBP7 (insulin like growth factor binding protein 7)
- ITM2A (integral membrane protein 2A)
- NHERF2 (NHERF family PDZ scaffold protein 2)
- TMSB10 (thymosin beta 10)
- TSC22D1 (TSC22 domain family member 1)
- UBC (ubiquitin C)

Markers, PMID 32070434 (22):
B2M, BSG, BST2, CLDN5, DEPP1, DUSP1, EGFL7, EMP2, H3-3B, HLA-B, HSPA1A, ID1, ID3, IFI27, IFITM2, IFITM3, IGFBP7, ITM2A, NHERF2, TMSB10, TSC22D1, UBC

Markers, PMID 32142123 (2):
B2M, FLT1

Markers, PMID 32424074 (1):
- A2M (alpha-2-macroglobulin)

Markers, PMID 32961131 (17):
BCL11A, CD248, CLDN5, CSPG4, EBF1, FOXC1, FOXF1, FOXF2, FOXS1, KCNJ8, NCAM1, PAX5, PDGFRB, PECAM1, RGS5, SLC38A5, TIE1

Markers, PMID 32961131 (8):
- CD248 (CD248 molecule)
- CD34 (CD34 molecule)
- CDH5 (cadherin 5)
- CLDN5 (claudin 5)
- ERG (ETS transcription factor ERG)
- PDGFRB (platelet derived growth factor receptor beta)
- PECAM1 (platelet and endothelial cell adhesion molecule 1)
- RGS5 (regulator of G protein signaling 5)

Markers, PMID 32961131 (7):
- CLDN5 (claudin 5)
- FOXC1 (forkhead box C1)
- FOXF1 (forkhead box F1)
- PECAM1 (platelet and endothelial cell adhesion molecule 1)
- RGS5 (regulator of G protein signaling 5)
- SLC6A4 (solute carrier family 6 member 4)
- TIE1 (tyrosine kinase with immunoglobulin like and EGF like domains 1)

Markers, PMID 32989152 (3):
- ABCB1 (ATP binding cassette subfamily B member 1)
- CLDN5 (claudin 5)
- EBF1 (EBF transcription factor 1)

Markers, PMID 33082953 (6):
APOLD1, CD34, CDH5, GLDN5, TIE1, VWF
